Organism: Homo sapiens
Source: DisGeNET, all sources
Class: Disease or Syndrome

Score 0.3 or more (4):
- GPR143 (G protein-coupled receptor 143)
- RARS1 (arginyl-tRNA synthetase 1)
- RPGRIP1 (RPGR interacting protein 1)
- ABHD12 (abhydrolase domain containing 12, lysophospholipase)

Score 0.1 to 0.3 (800):
CACNA1A, PAX6, PLP1, CASK, ATXN2, CACNA1F, ATXN1, AHR, ATP2B3, CNGA3, CRX, GUCY2D, LAMB2, TRPM1, MT-ND1, MT-ND6, OPA1, POLG, PRKCG, PRPH2, RPE65, SLC25A1, TULP1, PLA2G6, PROM1,
AFG3L2, CNNM4, SLC45A2, NKX6-2, SLC38A8, LCA5, SAMD9L, AARS1, ABCB7, ABCA4, ACO2, ACOX1, ADAR, ADD3, ADSL, ANK1, SLC25A4, APC, ARL3, ASAH1, ASPA, ATM, RERE, ATP1A2, ATP1A3,
ATP5F1A, ATP6V1A, ATP6V1E1, ADGRB2, BBS1, BBS2, BBS4, BCS1L, BDNF, BMP4, FOXL2, BRCA1, BRAF, BRCA2, BUB1B, CFAP410, CA4, CACNA1B, CACNA1E, SLC25A20, CAPN1, CAV1, CDH3, CENPE, CHAT,
CHN1, LYST, ERCC8, CLCN7, TPP1, CLTC, CNGB1, CNGA1, COL2A1, COL11A1, COL13A1, COX10, COX15, CRYAA, CRYBA4, CRYBB1, CRYBB2, CRYGC, CRYGD, CTBP1, CTNNB1, CYP1B1, DARS1, DCC, DCX,
DGUOK, DHCR7, DHCR24, DLAT, DNM1, DNMT1, DPAGT1, DPYD, ATN1, DUSP6, ECHS1, EDNRB, EEF1A2, EEF2, EFNB1, EIF2S3, EPRS1, ERCC1, ERCC2, ERCC3, ERCC4, ERCC5, ERCC6, EXT2, FANCA,
FANCC, FANCD2, FANCE, FANCB, FANCF, FANCG, FBN1, FDXR, FGF8, FGF12, FGFR1, FOXG1, FOXC1, FOXE3, FLG, FMR1, FXN, GABRB2, GABRD, GABRG2, GALC, OPN1MW, GJA1, GJA8, GJB1,
GNAS, GNAT1, GNAT2, GNB1, GNB3, GRIA4, GRID2, GRIN2D, GRM6, GTF2E2, GUCA1B, H3-3A, HSD17B10, HMX1, HPS1, HSD17B4, HSPD1, IDH3A, IDH3B, IFRD1, IGBP1, IMPDH1, ITPR1, ANOS1, KCNA2,
KCNB1, KCNC3, KCND3, KCNJ13, KCNMA1, KIF2A, KIF5A, KIF11, KRAS, L1CAM, LETM1, LIG4, LIM2, LMNB1, LRP4, LRP5, MAF, MAG, MAK, MAN2B1, MC1R, MITF, KMT2A, MOCS1, MOCS2,
MPV17, MT-ATP6, MT-ND2, MT-ND3, MT-ND4, MT-ND5, MTRR, MT-TK, MT-TL1, MT-TV, MT-TW, MVK, MYO5A, MYO7A, MYO9A, NAGA, NDP, NDUFA1, NDUFA2, COXFA4, NDUFA6, NDUFA9, NDUFA10, NDUFB3, NDUFB8,
NDUFB9, NDUFB10, NDUFS1, NDUFS2, NDUFS3, NDUFV1, NDUFS4, NDUFS6, NDUFS8, NDUFV2, NEFL, NEK2, NEU1, NFIX, NHS, NPHP1, NRAS, NRL, NTRK2, OCA2, OCRL, OPHN1, SIX6, OTX2, PRDX1,
PAX2, PCYT1A, PDE6A, PDE6C, PDE6D, PDE6G, PDE6B, PDHA1, PEX1, PEX6, PEX7, PEX10, PEX12, PEX13, PEX14, PHYH, SERPINI1, PITX2, PMM2, EXOSC9, POU3F4, PPP3CA, PRKD1, MAP2K1, MAP2K2,
PRNP, PRPS1, PTPN11, PURA, PEX19, PEX2, PEX5, RAD21, RAD51, RAD51C, RAF1, RAP1A, RAP1B, RASA2, RBP3, OPN1LW, DPF2, RGR, RHO, GRK1, RIT1, RLBP1, ROM1, RORA, RP9,
RP1, RP2, RPGR, RRAS, SAG, SALL2, ATXN7, ATXN8OS, SCN1A, SCN2A, SCN3A, SCN8A, SDHA, SDHB, SDHD, SGSH, SIM1, SKI, SLC1A2, SLC2A1, SLC18A3, SLC19A1, SMARCA4, SMARCB1, SMARCC2,
SMARCE1, SMPD1, SNAP25, SON, SOS1, SOS2, SOX2, SOX3, SOX4, SOX10, SOX11, SPAST, SPG7, SRY, ELOVL4, STXBP1, SURF1, VAMP1, SYT1, TACR3, TAT, TFAP2A, NR2F1, TTPA, TUB,
TTR, TUFM, TYR, TYRP1, UBE3A, UCHL1, SLC35A2, USH2A, CLRN1, KDM6A, VHL, BEST1, WFS1, WHCR, NSD2, NELFA, WT1, XRCC1, XRCC2, XRCC4, YWHAG, RNF113A, ALMS1, KMT2D, IFT88,
AP3B2, GAN, MKKS, LZTR1, SMC1A, NAA10, LAGE3, ARID1A, OGT, OFD1, PRSS12, PEX3, KCNAB2, AP3B1, DEGS1, TNFSF11, STX16, GPAA1, TNFRSF11A, PEX11B, DPM1, HESX1, FGF17, SYNGAP1, SYNJ1,
ST3GAL5, SQSTM1, AP3D1, PIGQ, USP8, SMC3, PRPF4, PRPF3, CTDP1, ARHGEF2, SLC24A1, SLC33A1, LRAT, RAB11B, CACNA2D2, AIMP1, ADGRG1, LONP1, PLAA, HS6ST1, RECQL4, PEX16, CRIPT, CYP7B1, ATG5,
MPDU1, GDF3, IQCB1, RUBCN, SEMA3E, CEP104, IFT140, FRMPD4, DHX38, KIAA0586, KIAA0753, ARNT2, MAFB, SLC12A6, SCO2, NR2E3, DNM1L, HUWE1, TOPORS, TCIRG1, WARS2, SEMA3A, TUBB3, TUBB4A, YAP1,
MAD2L2, MERTK, PIBF1, SLC9A6, NOP56, RNASEH2A, SLC35A1, SLC19A2, MAB21L2, PRPF8, GNB5, EBP, CLDN16, PLK4, SDCCAG8, CPLX1, SRCAP, PNPLA6, CLP1, IFT27, POLR3A, TREX1, MRAS, CNKSR2, TRAK1,
ATF6, RAB18, RPIA, DKK1, TRIM32, NT5C2, SNRNP200, SETX, ZNF423, MAPK8IP3, PMPCA, VPS13A, EXOC6B, PACS2, KATNIP, AGTPBP1, RPGRIP1L, SZT2, SYNE1, ARHGEF18, ATP13A2, CRB1, AP4E1, ZFYVE26, KAT6B,
PIK3R5, PIGN, ARL2BP, PLD3, AIPL1, FLRT3, FLRT1, PRPF6, FSCN2, ATXN10, NIPBL, COG4, WHRN, NDUFAF3, SAMHD1, SIN3A, PARS2, MMACHC, NECAP1, NSMF, PRPF31, TCTN3, IFT54, IFT172, PTPN22,
PHGDH, HIBCH, TINF2, SACS, SLC17A5, ELP4, CYFIP2, B9D1, FOXP1, TUBGCP4, COQ2, BBS9, MMADHC, DIMT1, OSTM1, NDUFAF4, UBE2T, ANKRD11, SNX10, GMPPB, SLC25A24, SCAPER, KCNK4, IMPG2, SOST,
EXOSC3, WDPCP, YARS2, NDUFA13, SEPSECS, IFT52, ABHD5, MECR, NDUFAF1, TACO1, GLRX5, TMEM216, TIMMDC1, PHF21A, MBTPS2, ACTL6B, HIKESHI, TMEM138, LIPT1, PIGT, WWOX, INPP5K, FGFRL1, NANS, RNF216,
ADAMTSL4, NDUFB11, MAGEL2, LZTFL1, TMEM106B, PDP1, CNGB3, IL17RD, TRIM44, AHI1, GDAP2, BCOR, NSUN2, NCAPG2, TTC19, MKS1, ADPRS, PHIP, FANCL, ANO10, MTPAP, DARS2, RFWD3, VPS13D, SETD5,
ATAD3A, BBS7, FANCI, SLC29A3, FOXRED1, POMGNT1, CHD7, PEX26, PACS1, IARS2, WDR11, AGK, IFT122, ERMARD, SPATA7, KIZ, TMEM126B, HDAC8, NDUFA12, KLHL7, INPP5E, TWNK, COQ8A, CABP4, SALL4,
THOC2, MCOLN1, ARID1B, KIDINS220, AARS2, HECW2, WDR35, CC2D2A, WDR48, KIAA1549, FANCM, GBA2, SLC7A14, EPG5, WDR19, ELOVL5, SLC5A7, NYX, AGBL5, ALX4, PROK2, PRDM16, SLC39A8, XYLT2, IFIH1,
IRF2BPL, SEMA4A, ROBO3, NSD1, SIL1, ARV1, NMNAT1, KLC2, PORCN, TMEM237, CPLANE1, MRPS34, NDUFAF5, CCDC28B, FA2H, SLC52A2, TMEM231, TCTN1, RNASEH2B, SH3TC2, ROGDI, SRD5A3, PALB2, NARS2, BBS10,
ZNF408, HPS6, CSPP1, TCTN2, ALG13, UBA5, L2HGDH, DHDDS, PDZD7, CEP290, OPA3, SPG11, ARMC9, NUBPL, SLC19A3, COL18A1, CLPB, SPRY4, LRMDA, SLC4A11, BRIP1, ADGRV1, DTNBP1, ARL6, CEP78,
FAM161A, RNASEH2C, ANTXR1, PHF6, HPS3, SLX4, COL25A1, KISS1R, WDR73, USP45, REPS1, ATCAY, ALG2, TUBGCP6, GFM1, PNPT1, UBE3B, FRMD7, LYRM7, SLC25A46, TMEM67, MTRFR, NDUFAF2, CDHR1, BBIP1,
REEP6, CACNA2D4, TBCK, PIGS, CEP41, PRRT2, IFT43, TOE1, NUS1, TRAPPC6B, ISCA2, TTC8, MTFMT, MICOS13, NDUFA11, SYT2, NAXE, PROKR2, BBS5, ZNF513, NADK2, MPLKIP, NDUFAF6, HGSNAT, A2ML1,
B3GLCT, RDH12, TTBK2, BEAN1, CLDN19, CEP120, ESCO2, CFAP418, VPS13B, BBS12, ARX, ARID2, FCSK, IBA57, VWA3B, ARL13B, HYLS1, BRAT1, NALCN, RNU12, SLC24A5, SLC13A5, LAMA1, CCDC141, UNC80,
FAM149B1, CCDST, TMEM240, SLC6A19, RD3, LRIT3, EYS, HCN1, NDUFS7, KIF7, CERKL, AGRN, PCARE, FEZF1, GDF6, GTF2H5, GPR179, CISD2, SDHAF1, ATXN8, PRCD, PET100, RNU4ATAC, OCLN, NPHP3-ACAD11

Score below 0.1, mostly text-mined (29):
GJC2, LY6E, MANBA, STS, RUNX2, COX8A, DNASE1L3, ERG, GAD1, HTT, HEXB, INS, ATXN3, NT5E, PRKN, PTHLH, FSCN1, NINL, PRDX5, NOX3, RNF138, SAMD9, MBNL3, POLE4, PDXP,
POLD4, MUL1, CBLL2, H3P5

Disease: Nystagmus
UMLS: C0028738
